Organism: Candida albicans SC5314
Source: Gene Ontology annotations
Aspect: molecular function
Evidence codes: IGI genetic interaction; NAS non-traceable author statement

Genes annotated directly (2):
- PHO84: enables, NAS PMID:12397174; IGI PMID:39137212
- PHO89 (Pho89p): enables, NAS PMID:12397174; IGI PMID:39137212

GO term: high-affinity phosphate transmembrane transporter activity
Enables the transfer of phosphate from one side of a membrane to the other. In high-affinity transport the transporter is able to bind the solute even if it is only present at very low concentrations.
Identifier: GO:0048249
Synonyms: high affinity phosphate transmembrane transporter activity
Parent terms: is a phosphate transmembrane transporter activity
